TIMM23 (Homo sapiens): relations recorded in curated interaction databases

TIMM23 interacts with AAR2 (BioGRID) [PMID 28515276]; ABCE1 (BioGRID) [PMID 25659154]; AIFM1 (BioGRID) [PMID 34079125]; AQP6 (IntAct/BioGRID) [PMID 32296183]; ARHGAP31 (IntAct/BioGRID) [PMID 32203420]; ATP12A (IntAct/BioGRID) [PMID 28514442]; ATP2B2 (IntAct/BioGRID) [PMID 28514442]; ATXN3 (IntAct/BioGRID) [PMID 26496610]; BABAM1 (IntAct) [PMID 19615732]; BRD8 (BioGRID) [PMID 31753913]; BRF2 (IntAct) [PMID 17353931]; C15orf48 (BioGRID) [PMID 27499296]; C19orf53 (BioGRID) [PMID 33586084]; CCDC47 (BioGRID) [PMID 35271311]; CFTR (IntAct) [PMID 36012204]; COQ9 (BioGRID) [PMID 27499296]; CREB3L1 (IntAct/BioGRID) [PMID 32296183]; CUL3 (BioGRID) [PMID 35563538]; EBP (IntAct/BioGRID) [PMID 32296183]; EGFR (BioGRID) [PMID 24797263]; EGLN3 (BioGRID) [PMID 26972000]; FAF2 (BioGRID) [PMID 26389662]; FAM210B (IntAct/BioGRID) [PMID 32296183]; FANCI (IntAct/BioGRID) [PMID 26496610]; FBXO6 (BioGRID) [PMID 22268729].
TIMM23 interacts with FXYD3 (IntAct/BioGRID) [PMID 32296183]; GLMP (IntAct/BioGRID) [PMID 28514442]; GOLT1A (IntAct/BioGRID) [PMID 32296183]; GSTK1 (IntAct) [PMID 17353931]; HIF1AN (BioGRID) [PMID 26972000]; HNF4A (BIND) [PMID 14988562]; HSD17B13 (IntAct/BioGRID) [PMID 32296183]; JAGN1 (IntAct/BioGRID) [PMID 32296183]; LAMP2 (IntAct) [PMID 32814053]; LMBR1L (BioGRID) [PMID 31073040]; MAD2L2 (IntAct) [PMID 29656893]; MCM2 (BioGRID) [PMID 25963833]; MIEF1 (IntAct) [PMID 21701560]; NDUFA13 (IntAct/BioGRID) [PMID 24344204]; NR2C2 (BioGRID) [PMID 30463901]; NUDT16L1 (BioGRID) [PMID 33961781]; OPA3 (BioGRID) [PMID 27499296]; PIKFYVE (IntAct/BioGRID) [PMID 28514442]; PINK1 (IntAct) [PMID 24357652]; PLEKHG4 (IntAct/BioGRID) [PMID 32203420]; PML (IntAct/BioGRID) [PMID 26496610]; PPAN (BioGRID) [PMID 31416196]; PTP4A3 (IntAct) [PMID 17353931]; RAB2A (BioGRID) [PMID 34079125]; RAB35 (BioGRID) [PMID 34079125].
TIMM23 interacts with RHOQ (BioGRID) [PMID 31871319]; RNASEK (IntAct/BioGRID) [PMID 32296183]; RNF113A (BioGRID) [PMID 35819319]; RUFY1 (IntAct/BioGRID) [PMID 28514442]; SCN3B (IntAct/BioGRID) [PMID 32296183]; SFXN1 (BioGRID) [PMID 34079125]; SH3GLB1 (IntAct) [PMID 32814053]; SLC16A7 (IntAct/BioGRID) [PMID 32296183]; SLC25A12 (BioGRID) [PMID 32877691]; SLC25A4 (BioGRID) [PMID 31618756]; SLC2A8 (IntAct/BioGRID) [PMID 28514442]; SPRTN (BioGRID) [PMID 33567341]; SUCO (IntAct/BioGRID) [PMID 26496610]; TIMM17A (HPRD) [PMID 10339406]; TIMM17B (IntAct/BioGRID/HPRD) [PMID 10339406, 23263864, 32296183]; TIMM21 (IntAct) [PMID 23260140]; TIMM44 (HPRD) [PMID 10393182]; TIMM50 (IntAct/HPRD) [PMID 12437925, 23260140]; TLCD4 (IntAct/BioGRID) [PMID 32296183]; TMEM14B (IntAct/BioGRID) [PMID 32296183]; TMEM184B (IntAct/BioGRID) [PMID 28514442]; TMEM86B (IntAct/BioGRID) [PMID 32296183]; TMEM88 (IntAct/BioGRID) [PMID 32296183]; TOMM20 (IntAct) [PMID 21701560]; TRIM67 (BioGRID) [PMID 36215168].
TIMM23 interacts with TSPAN8 (IntAct/BioGRID) [PMID 32296183]; UFL1 (BioGRID) [PMID 32807901]; VCP (BioGRID) [PMID 29540532]; ZRANB1 (BioGRID) [PMID 35944360].
TIMM23 is in a complex with APP (CORUM) [PMID 16943564]; DNAJC15 (IntAct) [PMID 10339406, 14681455, 32074073]; DNAJC19 (IntAct) [PMID 10339406, 14681455, 32074073]; GRPEL1 (IntAct) [PMID 10339406, 14681455, 32074073]; GRPEL2 (IntAct) [PMID 10339406, 14681455, 32074073]; HSD3B2 (CORUM) [PMID 21930695]; HSPA9 (IntAct) [PMID 10339406, 14681455, 32074073]; PAM16 (IntAct) [PMID 10339406, 14681455, 32074073]; ROMO1 (IntAct) [PMID 10339406, 14681455, 32074073]; TIMM13 (CORUM) [PMID 11489896]; TIMM17A (IntAct/CORUM) [PMID 8893850, 10339406, 14681455, 24315374, 32074073]; TIMM17B (IntAct/CORUM) [PMID 10339406, 14681455, 24315374, 32074073]; TIMM21 (IntAct) [PMID 10339406, 14681455, 32074073]; TIMM44 (IntAct/CORUM) [PMID 10339406, 14681455, 32074073]; TIMM50 (IntAct/CORUM) [PMID 10339406, 14681455, 15044455, 21930695, 32074073]; TIMM8A (CORUM) [PMID 11489896]; TOMM22 (CORUM) [PMID 21930695].